# ZNF565 (zinc finger protein 565)

Organism: Homo sapiens
Source: DoRothEA, low-confidence levels D and E
Confidence scale: A (highest, curated) to E (lowest, predicted from motifs or co-expression)

Confidence E, positive mode of regulation (45):
ATXN2, CSTF3, CWC15, ECD, ERCC8, EXOSC3, FAM133B, FERRY3, HUS1, INTS4, IQCB1, KIN, MAGOHB, MORC3, NELFCD, NOL8, NUP35, PCID2, PCNX4, RBM12B, RBM4, RCHY1, RRP8, SRSF1, THOC1,
TMEM260, TRIM27, TRMT13, TTC4, TTLL4, UTP6, WDR75, WDR89, ZNF140, ZNF146, ZNF17, ZNF202, ZNF227, ZNF283, ZNF397, ZNF473, ZNF484, ZNF527, ZNF586, ZNF630
